GO term: negative regulation of inflammatory response to wounding
Species: Homo sapiens
Database: Gene Ontology annotations
Description: Any process that stops, prevents, or reduces the frequency, rate or extent of the inflammatory response to wounding.
Identifier: GO:0106015
Parent terms: is a negative regulation of inflammatory response; is a regulation of inflammatory response to wounding; is a negative regulation of response to wounding
Regulates: negatively regulates inflammatory response to wounding
Aspect: biological process
Evidence codes: IDA direct assay; IEA electronic annotation; IPI physical interaction; ISS sequence or structural similarity

Genes annotated directly (11):
- GIT1 (GIT ArfGAP 1): involved in, ISS
- REG3A (regenerating family member 3 alpha): involved in, IDA PMID:27830702
- IL17A (interleukin 17A): involved in, IEA
- EXTL3 (exostosin like glycosyltransferase 3): involved in, IDA PMID:27830702; IEA
- CD24 (CD24 molecule): involved in, IEA
- SIGLEC10 (sialic acid binding Ig like lectin 10): involved in, IPI with UniProtKB:P24807 PMID:19264983
- MDK (midkine): involved in, ISS; IEA
- STAT3 (signal transducer and activator of transcription 3): involved in, IDA PMID:27830702
- IL33 (interleukin 33): involved in, IDA PMID:27830702; IEA
- PTPN6 (protein tyrosine phosphatase non-receptor type 6): involved in, IDA PMID:27830702; IEA
- DSG2 (desmoglein 2): involved in, IEA
